# clathrin binding

Organism: Dictyostelium discoideum
Source: Gene Ontology annotations
Aspect: molecular function
Evidence codes: IBA biological aspect of ancestor; IDA direct assay; IEA electronic annotation; IPI physical interaction

Binding to a clathrin heavy or light chain, the main components of the coat of coated vesicles and coated pits, and which also occurs in synaptic vesicles.

Genes annotated directly (3):
- ap1g1 (AP-1 complex gamma 1 subunit): enables, IPI with chcA PMID:12802059
- epnA (hypothetical protein): enables, IDA PMID:18827012; IBA
- DDB_G0276447 (BAR domain-containing protein): enables, IBA

Genes annotated directly: enables, IEA (4):
- ap1b1 (adaptor-related protein complex 1, beta 1 subunit)
- ap4b1 (adaptor-related protein complex 4, beta 1 subunit)
- clmA (ANTH domain-containing protein)
- hipA (ENTH domain-containing protein)

Further genes annotated to more specific terms (2):
chcA, clc

Identifier: GO:0030276
Parent terms: is a protein binding
Child terms with annotated genes: clathrin heavy chain binding (2); clathrin light chain binding (1)
